Organism: Homo sapiens
Source: Harmonizome dataset GeneSigDB Published Gene Signatures
Set type: PubMedID
Association: gene-PubMedID associations by PubMedID of publication reporting gene signature
Measurement: association by data aggregation

Genes (65):
- CBFB (core-binding factor subunit beta)
- U2SURP (U2 snRNP associated SURP domain containing)
- ADPGK (ADP dependent glucokinase)
- COL3A1 (collagen type III alpha 1 chain)
- HCFC1 (host cell factor C1)
- CRH (corticotropin releasing hormone)
- BTBD7 (BTB domain containing 7)
- PPP2CA (protein phosphatase 2 catalytic subunit alpha)
- TEAD3 (TEA domain transcription factor 3)
- HDAC2 (histone deacetylase 2)
- CCNG2 (cyclin G2)
- SLFN11 (schlafen family member 11)
- ANXA4 (annexin A4)
- UBA2 (ubiquitin like modifier activating enzyme 2)
- SDHB (succinate dehydrogenase complex iron sulfur subunit B)
- PTPN11 (protein tyrosine phosphatase non-receptor type 11)
- FAR1 (fatty acyl-CoA reductase 1)
- NOL11 (nucleolar protein 11)
- TOP2A (DNA topoisomerase II alpha)
- MYO1B (myosin IB)
- LBR (lamin B receptor)
- INPP5A (inositol polyphosphate-5-phosphatase A)
- ERO1A (endoplasmic reticulum oxidoreductase 1 alpha)
- CD59 (CD59 molecule (CD59 blood group))
- DDX18 (DEAD-box helicase 18)
- CNOT11 (CCR4-NOT transcription complex subunit 11)
- SENP6 (SUMO specific peptidase 6)
- HIF1A (hypoxia inducible factor 1 subunit alpha)
- AURKA (aurora kinase A)
- CDC42EP4 (CDC42 effector protein 4)
- KAT14 (lysine acetyltransferase 14)
- SLC43A3 (solute carrier family 43 member 3)
- SGPP1 (sphingosine-1-phosphate phosphatase 1)
- ASS1 (argininosuccinate synthase 1)
- ATRN (attractin)
- ZDHHC20 (zDHHC palmitoyltransferase 20)
- SRSF11 (serine and arginine rich splicing factor 11)
- CAD (carbamoyl-phosphate synthetase 2, aspartate transcarbamylase, and dihydroorotase)
- GGH (gamma-glutamyl hydrolase)
- ZNF43 (zinc finger protein 43)
- COL5A2 (collagen type V alpha 2 chain)
- ZNF74 (zinc finger protein 74)
- TPR (translocated promoter region, nuclear basket protein)
- SUZ12 (SUZ12 polycomb repressive complex 2 subunit)
- EXOSC10 (exosome component 10)
- STIM2 (stromal interaction molecule 2)
- PCNA (proliferating cell nuclear antigen)
- DYSF (dysferlin)
- SUB1 (SUB1 regulator of transcription)
- AP5S1 (adaptor related protein complex 5 subunit sigma 1)
- B4GALT1 (beta-1,4-galactosyltransferase 1)
- UBE2C (ubiquitin conjugating enzyme E2 C)
- AP1G1 (adaptor related protein complex 1 subunit gamma 1)
- ALOX5 (arachidonate 5-lipoxygenase)
- KPNA2 (karyopherin subunit alpha 2)
- CALR (calreticulin)
- ITGAE (integrin subunit alpha E)
- FN1 (fibronectin 1)
- LDHA (lactate dehydrogenase A)
- CEBPB (CCAAT enhancer binding protein beta)
- BASP1 (brain abundant membrane attached signal protein 1)
- WTAP (WT1 associated protein)
- LRIF1 (ligand dependent nuclear receptor interacting factor 1)
- IGFL2 (IGF like family member 2)
- HMGB3 (high mobility group box 3)

Gene list: 16287073-Table3
Study: PMID:16287073
Link: http://genesigdb.org/genesigdb/signaturedetail.jsp?signatureId=16287073-Table3
